Organism: Homo sapiens
Source: Probes & Drugs

Targets (22):
- KMT2A (lysine methyltransferase 2A): biochemical pActivity 4.75
- APEX1 (apurinic/apyrimidinic endodeoxyribonuclease 1): biochemical pActivity 5.15
- ALDH1A1 (aldehyde dehydrogenase 1 family member A1): biochemical pActivity 4.95
- PTPN11 (protein tyrosine phosphatase non-receptor type 11): biochemical pActivity 6.79
- RECQL (RecQ like helicase): biochemical pActivity 5.05
- HSD17B10 (hydroxysteroid 17-beta dehydrogenase 10): biochemical pActivity 5.5
- BLM (BLM RecQ like helicase): biochemical pActivity 5.14
- LMNA (lamin A/C): biochemical pActivity 4.45
- FFP: biochemical pActivity 4.77
- THRB (thyroid hormone receptor beta): biochemical pActivity 4.4
- ALOX12 (arachidonate 12-lipoxygenase, 12S type): biochemical pActivity 4.85
- KDM4E (lysine demethylase 4E): biochemical pActivity 5.05
- MAPT (microtubule associated protein tau): biochemical pActivity 5.45
- TDP1 (tyrosyl-DNA phosphodiesterase 1): biochemical pActivity 5.7
- CASP7 (caspase 7): biochemical pActivity 4.6
- TLR1 (toll like receptor 1): cellular pActivity 5.04
- CASP1 (caspase 1): biochemical pActivity 4.6
- MEN1 (menin 1): biochemical pActivity 4.75
- HPGD (15-hydroxyprostaglandin dehydrogenase): biochemical pActivity 5.1
- FBXO3 (F-box protein 3): biochemical pActivity 5.3
- TLR2 (toll like receptor 2): cellular pActivity 5.04
- ALOX15 (arachidonate 15-lipoxygenase): biochemical pActivity 5.6

Compound: PD002183
